Organism: Rattus norvegicus
Source: Reactome, Enrichment Map gene sets
Note: members projected from human orthologs

Genes (36):
Gp9, F7, Cd177, Pros1, Gp5, Tfpi, Serpina5, Fga, Serping1, Pf4, F8, F13a1, A2m, Thbd, Prtn3, F9, Kng1, Fgb, Klkb1, Serpine2, F2r, F2, Gp1bb, Prcp, Procr,
Fgg, F13b, Serpinc1, C1qbp, F10, F11, Serpind1, F12, Proc, Gp1ba, F3

Pathway: Formation of Fibrin Clot (Clotting Cascade)
Identifier: R-RNO-140877.1
